GO term: cerebellar Purkinje cell layer formation
Species: Rattus norvegicus
Database: Gene Ontology annotations
Description: The process that gives rise to the cerebellar Purkinje cell layer. This process pertains to the initial formation of a structure from unspecified parts. The Purkinje cell layer lies just underneath the molecular layer of the cerebellar cortex. It contains the neuronal cell bodies of the Purkinje cells that are arranged side by side in a single layer. Candelabrum interneurons are vertically oriented between the Purkinje cells. Purkinje neurons are inhibitory and provide the output of the cerebellar cortex through axons that project into the white matter. Extensive dendritic trees from the Purkinje cells extend upward in a single plane into the molecular layer where they synapse with parallel fibers of granule cells.
Identifier: GO:0021694
Parent terms: is a anatomical structure formation involved in morphogenesis; part of cerebellar Purkinje cell layer morphogenesis; part of cerebellar cortex formation
Child terms with annotated genes: cerebellar Purkinje cell differentiation (19)
Aspect: biological process
Evidence codes: ISO sequence orthology

Genes annotated directly (2):
- Gba1 (glucosylceramidase beta 1): acts upstream of or within, ISO
- Whrn (whirlin): involved in, ISO

Further genes annotated to more specific terms (19):
Agtpbp1, Atp2b2, Atp7a, Atxn2, Cacna1a, Cend1, Faim2, Foxp2, Herc1, Ldb1, Lhx1, Lhx5, Psap, Rora, Skor2, Slc25a46, Top2a, Ttc21b, Ttll1
